HEMOPHAGOCYTIC LYMPHOHISTIOCYTOSIS, FAMILIAL, 2
Homo sapiens, DisGeNET, all sources

UMLS: C1863727
Class: Disease or Syndrome

Score 0.3 or more (1):
- PRF1 (perforin 1)

Score 0.1 to 0.3 (1):
LIFR

Score below 0.1, mostly text-mined (7):
- ABL1 (ABL proto-oncogene 1, non-receptor tyrosine kinase)
- GNLY (granulysin)
- BCR (BCR activator of RhoGEF and GTPase)
- MTOR (mechanistic target of rapamycin kinase)
- IL2 (interleukin 2)
- PDLIM5 (PDZ and LIM domain 5)
- UNC13D (unc-13 homolog D)
